Organism: Danio rerio
Source: Alliance of Genome Resources curated wild-type expression
Aspect: zebrafish anatomy

Genes expressed here (7):
- adgrg6 (adhesion G protein-coupled receptor G6): (Larval:Day 4, RNA in situ) PMID:24067352; (Hatching:Pec-fin, RNA in situ) PMID:24067352
- atp1a1a.4 (ATPase Na+/K+ transporting subunit alpha 1a, tandem duplicate 4): (Larval:Protruding-mouth, RNA in situ) PMID:18430553
- bmp4 (bone morphogenetic protein 4): (Hatching:Long-pec, RNA in situ) PMID:24067352; (Hatching:Long-pec, RNA in situ) PMID:19132125
- gja1b (gap junction protein alpha 1b): (Hatching:Pec-fin, RNA in situ) PMID:15895415
- otos (otospiralin): (Larval:Day 5, RNA in situ) PMID:31838648
- otos2 (otospiralin 2): (Larval:Day 5, RNA in situ) PMID:31838648
- tbx1 (T-box transcription factor 1): (Larval:Protruding-mouth, RNA in situ) PMID:16323078

Further genes annotated to more specific terms (36):
agr2, aldh1a3, anos1a, anos1b, ap1b1, atf5a, atf5b, atp1b2b, clrn1, ctbp2a, dre-mir-182, dre-mir-183, eya4, gfi1aa, gfi1ab, gjb1a, gjb8, kcng4b, mgat5, msx3, myo7aa, ntrk2b, otog, pcdh15a, scn1bb,
seta, setb, slc12a2, smpx, sox10, tmc1, tmc2a, trpv4, ush1c, vcanb, zpld1a

Structure: lateral semicircular canal
One of three fluid-filled semicircular tubes, arranged orthogonally to each other in each ear.  The lateral semicircular canal is associated with the lateral crista. (See Anatomical Atlas entry for semicircular canals by T. Whitfield.)
Identifier: ZFA:0000220
Synonyms: horizontal semicircular canal; lateral semicircular canals; lateral semicircular duct
Parent terms: is a semicircular canal
Child terms with annotated genes: lateral crista (28); lateral crista primordium (14); pillar of the lateral semicircular canal (4)
